# IL1VR

Organism: Caenorhabditis elegans
Source: Alliance of Genome Resources curated wild-type expression

Inner labial neuron

Genes expressed here (56):
- ceh-32 (Homeobox protein ceh-32): (L4 larva Ce, expression assay) PMID:32814896
- ceh-82 (Homeobox domain-containing protein): (L4 larva Ce, in situ reporter) PMID:32814896
- ceh-58 (Homeobox domain-containing protein): (L4 larva Ce, expression assay) PMID:32814896
- lgc-55 (Ligand-Gated ion Channel): (Nematoda Life Stage, in situ reporter) PMID:19477154
- trp-4 (Ion transport domain-containing protein): (Nematoda Life Stage, in situ reporter) PMID:33378642
- ceh-30 (Homeobox protein ceh-30): (L4 larva Ce, in situ reporter) PMID:32814896
- trpa-1 (Ion transport domain-containing protein;Transient receptor potential cation channel subfamily A member 1 homolog): (Nematoda Life Stage, in situ reporter) PMID:17450139
- eat-20 (Abnormal pharyngeal pumping eat-20): (Nematoda Life Stage, in situ reporter) PMID:10655217
- ceh-43 (Homeobox domain-containing protein;Homeobox protein ceh-43): (L4 larva Ce, in situ reporter) PMID:32814896
- tcl-2 (T-cell defective protein 2): (Nematoda Life Stage, in situ reporter) PMID:12679102
- ceh-44 (Homeobox protein cut-like ceh-44): (L4 larva Ce, expression assay) PMID:32814896
- ceh-88 (Homeobox domain-containing protein): (L4 larva Ce, in situ reporter) PMID:32814896
- ceh-48 (One cut domain family member): (L4 larva Ce, in situ reporter) PMID:32814896
- ceh-21 (Homeobox protein ceh-21): (L4 larva Ce, in situ reporter) PMID:32814896
- agr-1 (Agrin): (Nematoda Life Stage, in situ reporter) PMID:17710131
- ceh-39 (Homeobox protein ceh-39): (L4 larva Ce, in situ reporter) PMID:32814896
- flp-3 (TPLGTMRF-amide): (Nematoda Life Stage, in situ reporter) PMID:10612695; (Nematoda Life Stage, in situ reporter) PMID:34465863; 3 more
- nfya-1 (Nuclear transcription factor Y subunit nfya-1): (larva Ce, in situ reporter) PMID:36330709; (adult Ce, in situ reporter) PMID:36330709
- zfh-2 (Zinc Finger and Homeobox;Zinc finger homeobox protein 4;Zinc finger protein): (L4 larva Ce, expression assay) PMID:32814896
- inx-12 (Innexin-12): (Nematoda Life Stage, in situ reporter) PMID:19621339
- egl-43 (Zinc finger protein egl-43): (Nematoda Life Stage, immunohistochemistry) PMID:10049362
- osm-6 (Intraflagellar transport protein 52 C-terminal domain-containing protein): (Nematoda Life Stage, in situ reporter) PMID:9475731
- nlp-11 (Neuropeptide-like peptide 11): (Nematoda Life Stage, in situ reporter) PMID:11717458
- acc-2 (Acetylcholine-gated chloride channel subunit acc-2): (Nematoda Life Stage, in situ reporter) PMID:33378642
- unc-9 (Innexin;Innexin unc-9): (Nematoda Life Stage, in situ reporter) PMID:19621339
- lys-1 (Lysozyme-like protein 1): (Nematoda Life Stage, in situ reporter) PMID:12176330
- nmgp-1 (Neuronal Membrane GlycoProtein): (adult hermaphrodite Ce, in situ reporter) PMID:34816431
- efn-2 (Ephrin RBD domain-containing protein): (Nematoda Life Stage, in situ reporter) PMID:23979582
- egl-4 (cGMP-dependent protein kinase;cGMP-dependent protein kinase egl-4): (Nematoda Life Stage, in situ reporter) PMID:12495624
- srab-12 (Serpentine Receptor, class AB (class A-like)): (Nematoda Life Stage, in situ reporter) PMID:15618405
- deg-1 (Degenerin deg-1): (Nematoda Life Stage, in situ reporter) PMID:8994058
- daf-1 (Cell surface receptor daf-1): (Nematoda Life Stage, in situ reporter) PMID:10887089
- unc-8 (Degenerin unc-8): (Nematoda Life Stage, in situ reporter) PMID:36330709
- deg-3 (Acetylcholine receptor subunit alpha-type deg-3): (Nematoda Life Stage, in situ reporter) PMID:7718248
- arrd-4 (Arrestin C-terminal-like domain-containing protein): (Nematoda Life Stage, in situ reporter) PMID:33378642
- unc-7 (Innexin;Innexin unc-7): (Nematoda Life Stage, in situ reporter) PMID:19621339
- mapk-15 (Mitogen-activated protein kinase 15): (Nematoda Life Stage, in situ reporter) PMID:28745435
- top-1 (DNA topoisomerase 1): (Nematoda Life Stage, in situ reporter) PMID:22452997
- ceh-100 (Homeobox domain-containing protein): (L4 larva Ce, expression assay) PMID:32814896
- nfyb-1 (Nuclear transcription factor Y subunit nfyb-1): (Nematoda Life Stage, in situ reporter) PMID:36330709
- daf-9 (3-ketosteroid oxygenase;Cytochrome P450): (Nematoda Life Stage, in situ reporter) PMID:11740945
- elp-1 (Echinoderm microtubule-associated protein-like elp-1;HELP domain-containing protein): (Nematoda Life Stage, in situ reporter) PMID:19014691
- ref-2 (Zinc finger transcription factor ref-2): (adult Ce, in situ reporter) PMID:28972122; (larva Ce, in situ reporter) PMID:28972122
- ceh-18 (Homeobox protein ceh-18;POU domain protein): (L4 larva Ce, in situ reporter) PMID:32814896
- aqp-6 (Aquaporin): (Nematoda Life Stage, in situ reporter) PMID:17229810
- exc-7 (RRM domain-containing protein): (newly molted young adult hermaphrodite Ce, expression assay) PMID:32550450
- ceh-38 (Homeobox protein ceh-38;One cut domain family member): (L4 larva Ce, in situ reporter) PMID:32814896
- pnc-1 (nicotinamidase): (Nematoda Life Stage, in situ reporter) PMID:24753121
- ceh-41 (Homeobox domain-containing protein): (L4 larva Ce, in situ reporter) PMID:32814896
- sox-2 (HMG box domain-containing protein;Transcription factor sox-2): (Nematoda Life Stage, in situ reporter) PMID:26341465; (Nematoda Life Stage, RNA in situ) PMID:26153233
- che-2 (WD_REPEATS_REGION domain-containing protein): (Nematoda Life Stage, in situ reporter) PMID:10518500
- eat-4 (Major facilitator superfamily (MFS) profile domain-containing protein;putative vesicular glutamate transporter eat-4): (Nematoda Life Stage, in situ reporter) PMID:24243022; (Nematoda Life Stage, in situ reporter) PMID:36330709; 1 more
- ttll-11 (Tubulin polyglutamylase ttll-11): (Nematoda Life Stage, in situ reporter) PMID:29129530
- ceh-74 (Homeobox domain-containing protein): (L4 larva Ce, in situ reporter) PMID:32814896
- nlp-6 (Neuropeptide-Like Protein): (Nematoda Life Stage, in situ reporter) PMID:11717458
- lin-41 (Protein lin-41): (Nematoda Life Stage, expression assay) PMID:35622497

Identifier: WBbt:0004547
Parent terms: is a IL1 neuron; is a head neuron; part of IL sensillum ventral right; part of anterior ganglion (post)
